# cochlea development

Organism: Canis lupus familiaris
Source: Gene Ontology annotations
Aspect: biological process
Evidence codes: IEA electronic annotation

The progression of the cochlea over time from its formation to the mature structure. The cochlea is the snail-shaped portion of the inner ear that is responsible for the detection of sound.

Genes annotated directly: involved in, IEA (12):
ADAM10 ATP2B2 EPHA4 GABRA5 GABRB2 GABRB3 HOXA1 KCNQ1 MCM2 NEUROG1 SOBP TIFAB

Further genes annotated to more specific terms (5):
MYO3B NECTIN3 POU3F4 SOX9 TBX2

Identifier: GO:0090102
Parent terms: is a animal gross anatomical part developmental process; part of inner ear development
Child terms with annotated genes: cochlea morphogenesis (8)
